Recurrent infection of the gastrointestinal tract
Homo sapiens, DisGeNET, all sources

UMLS: C1854495
Class: Finding

Score 0.1 to 0.3 (16):
ELANE, GFI1, JAK3, CIITA, NBN, NFKBIA, POLA1, RFX5, RFXAP, SRP54, ZAP70, RFXANK, TCIRG1, TNFRSF13B, COG4, AICDA
